Organism: Saccharomyces cerevisiae S288C
Source: Alliance of Genome Resources disease annotations
Evidence codes: IEA electronic annotation

Associated genes (6):
- ARG3 (ornithine carbamoyltransferase): marker via orthology, IEA based on Otc (Rno)
- CCC2 (Cu(2+)-transporting P-type ATPase CCC2): implicated via orthology, IEA based on Atp7b (Rno)
- CPA2 (carbamoyl-phosphate synthase (glutamine-hydrolyzing) CPA2): marker via orthology, IEA based on Cps1 (Rno)
- NTG1 (bifunctional N-glycosylase/AP lyase NTG1): marker via orthology, IEA based on Nthl1 (Rno)
- NTG2 (bifunctional N-glycosylase/AP lyase NTG2): marker via orthology, IEA based on Nthl1 (Rno)
- OGG1 (8-oxoguanine glycosylase OGG1): marker via orthology, IEA based on Ogg1 (Rno)

Further genes annotated to more specific terms (24):
VPS1, IPL1, IKS1, GTT2, MET12, STE6, MET13, PDI1, SMF2, ALT1, HMG1, BNA2, EUG1, ECM38, SMF1, SNU114, TYE7, EST2, HMG2, YCF1, SCH9, SMF3, HAM1, ALT2

Disease: hepatitis
A liver disease that is characterized as an inflammation of the liver.
Identifier: DOID:2237
Parent terms: is a liver disease
Child terms with annotated genes: alcoholic hepatitis (3); viral hepatitis (17); Chronic Hepatitis (5)
